Regulon: NAC071 binding targets (part 1 of 2)
Species: Arabidopsis thaliana
Database: Plant Cistrome DAP-seq (O'Malley et al. 2016)
Family: NAC
Product: NAC domain containing protein 71
GEO sample: GSM1925562
Assay: DAP-seq on native, methylated leaf genomic DNA
Peaks: 15113
Target rule: peak summit from 1,000 bp upstream to 200 bp downstream of the gene start

Genes with a peak near their start (4974):
AT3G45210, AT4G15260, BCCP2, KICP-02, RKD4, AT3G62850, AT3G15040, AT4G25890, LPAT3, AT3G45320, AT3G61420, AT1G66090, AT1G49050, AT3G24260, DFB, AT1G75290, MIR173, TPL, VSR5, ENT6, TBL19, AT3G27865, AT5G60520, APK2A, AT1G07450,
AT2G01300, AT1G50870, S1P, AT3G59170, AT4G23510, NTL, GLR2.2, AT2G16790, AT3G26880, WHY1, AT3G05905, AT1G34110, QKY, XIP1, AT5G05910, AT5G17470, CYP71B3, AT1G70470, SBT1.3, AT5G06610, AT5G11820, AT5G23160, AT3G01830, AT3G05670, AT5G45745,
AGL64, AT3G42180, AT5G46490, AT4G23530, AT5G03550, AT4G36390, RBP1, UGD2, THH1, PTR4, AT3G45400, AT5G38240, AT1G62520, AT1G79030, RIP5, AT3G57640, AT4G12750, AT1G75400, A/N-InvD, AT1G73770, AT5G53240, AT5G27470, ABCB3, HB2, PER64,
AT3G03930, IAA10, AT1G65810, AT2G36355, AT5G57970, LTP5, PDK1, AT3G07540, RHB1A, AT2G18196, GUS2, AT1G32600, AT4G05540, CIPK25, UMAMIT36, AT5G37930, NUDT11, AT4G08530, AT5G24390, SARA1A, AT3G01961, CYP94D1, PIR121, AT4G10440, AT3G06240,
AT3G16990, ULI3, ATL1F, CYC1BAT, AT5G40275, AT1G13750, AT3G44510, HMT-1, AT1G57565, AT5G44400, AT3G51700, AT3G53490, AT2G12646, AT1G70280, AT3G17900, AT2G25530, AT2G04070, TPS9, AT5G65535, CYP86C1, AT1G52550, TCP24, GPS1, AT5G64190, AT5G46200,
AT1G51720, CPK14, U49.1, SYTB, CEL3, TET13, AT1G14250, VSR7, FLA2, AT1G70420, CPUORF47, AT3G03240, AT2G44400, MYB81, EXO70H6, AMY1, AT1G79080, AT4G10860, SCRL7, BCAT-2, AT1G30760, ELC-Like, AT3G52700, AT2G35430, AT5G58390,
AT5G27230, ATL63, AT3G52760, BGAL12, AT5G02480, HB16, CUL3B, AT3G60560, AT1G03660, AT2G44130, SMP1, SHH1, CPK24, AT1G42980, AT5G54450, AT5G59050, AT1G69325, AT1G47885, GXM3, AT1G18490, ANAC087, AT3G24040, AT1G66360, AT4G28703, DEG9,
ELF4-L1, AT5G66540, ROPGEF3, NAC096, CYCA2;4, AT3G09540, AT2G46170, AT3G23760, AT1G77830, APTX, AT2G17630, FAAH, RABA1c, AT1G30755, AT5G24879, AT4G09940, AT1G32920, PUP6, MIR166d, SUC5, AT4G37100, A/N-InvA, AT1G59453, VPS46.2, G3Pp2,
PWD, AT1G54230, AT5G56530, AT1G15200, PERK5, ACBP6, CEN2, AT5G12010, cycp3;1, AT5G07740, UBC30, AT4G13220, AT4G37860, NAC069, BAM3, AT3G09800, ETFQO, GSTU25, ACLB-2, RLP1, AT3G05180, AT4G36560, AT2G39855, ADS1, ABCF2,
AT5G15480, AT2G41445, AT1G30050, FH6, AT4G08310, MLO14, AT3G25660, AT1G01170, AT1G19620, MIR319a, AT1G14940, AT4G36190, HB53, AT3G20015, AT1G53640, AT1G66250, AT1G64563, AT5G39920, AT2G05910, AT5G36228, RPT5A, BAG2, AT3G44150, MYB10, PIMT1,
AT2G19460, AT1G77350, RR19, AT3G46910, AT3G53400, PEX19-1, sks13, CML42, ARFD1A, LCR45, NUDX25, AT3G62270, AT4G31000, AUR3, AT4G17453, WVD2, EXPA12, AT2G25052, J3, AT3G57950, AT3G01980, AT4G34960, AT2G32820, AT4G08670, AT4G10390,
AT3G59250, AT4G14815, AT5G10660, AT3G51220, AT2G41770, AT1G31150, AT3G24210, AT5G16120, AT3G05950, LCR2, AT1G13480, ALA2, IMPA-1, Kin3, RGTA2, CIP7, AT1G80930, AT4G18255, AT1G08310, AT3G47660, CYP71B38, DUT1, AT2G36720, KAC2, AT1G34420,
LBD2, TAPX, AT4G35510, MKK8, AT2G29800, AT2G42485, ILR1, AT1G23830, TT16, AT3G01085, CPK31, AT5G52130, CA2, DEG4, EIF4A1, NAC077, AT2G32600, AT1G77940, HOL3, RABC2A, ROPGEF10, AT1G11710, AO1, AT5G26330, LOG5,
AT5G52940, AT2G44000, AT3G62050, PR5, AT3G09160, ML1, AT2G32320, AT5G40981, AT4G28170, CML23, AT2G20690, CPK5, AT1G55660, AT1G13780, DYW1, AT1G18960, AT3G61400, AT4G18450, AT3G63320, AT4G14120, AT3G13690, PIP1A, AT1G69680, AT4G30310, AT2G38150,
AT2G14500, CYP98A9, AT3G63050, AT1G01305, AT1G61330, AT5G27140, EMB3113, AT2G26600, AT3G18170, MYB119, AT2G39725, CP12-3, AT4G21366, EXPA2, AT5G08560, MSR2, AT3G42130, EMB2271, DCAF1, AtS40-3, PD1, IREG1, AT1G13608, AT4G15820, AT1G56555,
AT5G38490, EER4, AIG1, TBL34, EMB2024, AT1G23610, CRK8, AT5G64870, NAC005, AHA10, AT1G11684, AT5G65030, AT1G65120, EP1, AT1G67800, VIP2, AT4G26950, AT3G41768, UCC2, RGF2, ML2, AT5G43450, AT5G47610, AT2G02900, AT5G12280,
AT2G28990, AT1G11572, AT1G43010, ISU1, CPK26, DGK1, RCAR3, GalAK, FLA6, AT1G53190, AT1G72760, AT2G38570, AT5G01140, AT5G53144, AT1G80170, CYP86A2, AAE12, AT3G23325, IBH1, AT1G53070, DSS1(V), TPR8, AT2G37470, AT5G14130, GH9B13,
LHT7, CYP96A14P, PTR1, QUL1, U6-26, ABF1, AT2G22790, AT5G06980, SAG29, AT5G07710, SCPL7, AT5G61330, ABCG3, ROT3, AT5G07090, SK6, AT5G11990, AT2G21680, AT1G72590, CASP5, ZIP7, AT5G54940, ABCA11, AT4G09440, AT1G33820,
AT1G30515, LBD1, MIR391, CSD1, AT3G21570, AT3G27680, AT2G33690, AT2G03250, AT1G62840, AT1G23810, IRX14-L, AT4G12065, AT5G05480, AT5G62860, AT3G24780, AT2G19320, XTH16, AT5G15690, AT1G63206, IQD10, AT1G24600, AT2G27500, AT2G21550, AT5G43390, ARABIDILLO-1,
XRCC3, AT4G39570, AT1G75060, AT3G13800, CNGC15, RPS6, IAA33, EYE, AT4G36790, AT1G31130, CRF8, EDS5, PHE1, IWS2, WRKY29, AT5G36260, AT5G41050, WAK3, AT5G62130, AT1G31670, THO1, AT3G46080, AT5G07910, AT3G51270, AT4G02450,
AT4G17790, AT5G10580, AT5G10070, DEG3, AT1G77932, AT1G16905, NHX1, RLP30, AT3G58250, ZPR3, AT2G29300, AT1G77150, AT2G25260, SOT12, PAP28, AT4G17560, AT3G14280, APX6, AT1G10650, AT1G06420, AT1G20750, CNGC7, SCRL20, AT4G33440, AT3G09730,
AT1G61090, AT3G59110, AT4G12230, AT2G23270, AT5G25430, AT3G45330, UBP3, AT2G24380, ARAC9, NIK2, AT5G45180, AT5G53380, AT5G61360, PSKR2, TRM18, ICL, BGLU45, ESP, AT2G15730, MIR398a, AT2G03110, RHS12, CSN5A, CER7, PLT2,
AT-HSFB2B, POLGAMMA1, AT2G37840, AT5G06970, CESA4, AT3G56540, sks16, AT5G26114, HSP18.2, IQD26, AT1G65230, AT1G73020, AT1G73875, AT5G15940, AT1G30660, AT2G22600, AT3G21000, UBP6, AT1G32160, MO1, AT1G21060, AT1G66900, AT5G19580, AT1G60360, AtIPCS3,
AT2G31440, AT3G27390, AT3G05910, MIR866, ATL6, AT1G03670, SEC, AT3G51325, AT1G54220, ASY3, ARI9, AT2G05320, AT3G04600, AT3G61750, BAK1, AT5G14560, AT5G56820, RTM2, ftsh10, AT3G53010, MMH-1, AT1G77660, J20, LOH2, GCL2,
AT4G22320, AT4G38860, AT1G08180, AT4G33070, TAF4B, BZIP60, AT3G27870, AT3G45310, HCF173, ABP1, ERH3, AT4G24140, AT4G39840, AT5G08090, AT5G20870, MIR867, AT1G49180, AT1G14300, TES, AT1G04340, AT1G24267, AT1G21140, AT2G46308, PRT6, AT3G09970,
AT5G28210, CYP89A9, AT1G31410, CHX16, AT5G16010, AT1G80320, GCL1, AT3G22440, AT5G52330, GRH1, AT3G24240, AT4G05240, AT1G19020, GFAT, RCD1, WHY3, AT2G18190, CLL1, PEX11D, AT2G18193, AT1G35210, AT1G64255, AT4G33565, AT1G29010, TRXF1,
MIR776, CKS, AT3G50780, AARE, AT4G22758, RS40, AT5G18850, GLR2.4, LCR38, AT3G41762, TIFY7, IRX1, AT2G34170, AT5G03452, AT5G42690, AT2G22200, AT5G56440, HB-1, UPS1, AT3G19615, SPL5, AT3G61610, AT4G20100, AT3G61950, AT3G45830,
TET5, UGT85A1, AT3G49890, SAG21, AT3G29300, AT5G09820, AT3G11165, AT1G19330, AT1G69523, AT5G53451, AT1G76250, XIC, CYP88A3, AT2G07363, AT3G06920, AT5G35737, AT5G44590, AT2G26470, AT3G14595, ERD7, AT3G10585, AT4G17245, AT2G19410, AT5G53960, BLH11,
LST8-2, AT1G80450, AT2G18490, emb1473, KRP6, ROPGEF9, AT5G06220, CLE12, AT5G15750, SUN2, AT5G40470, CYSB, AT2G30890, AT1G22170, AT3G26010, AT1G65150, EDS1, AT1G66930, RR16, G18F, NAC073, AT3G26140, AT3G15070, AT3G61290, AT5G09672,
AT1G28590, AT1G26730, AT4G28450, DL1D, ALMT9, AT3G09140, CLE11, AT5G23360, AT2G29930, AT4G38350, PHT1;9, AT5G52420, DIN9, IAA15, ACHT3, AT4G22265, AT3G01472, AT2G44530, AT2G27140, ALG10, NUC-L2, WRKY9, AT3G57020, SEC15A, AT3G26610,
AT3G45540, AT2G28920, AT5G11027, MIF3, AT5G67340, VPS26B, AT3G50190, AT3G28310, AT3G46920, SSL2, GRP5, ATSRL1, WLIM1, AT1G13755, ABCG35, AT1G76350, UNE18, AT5G09460, VSR1, AT1G52910, HWS, AT1G64300, AT2G15640, AT3G13980, TAF2,
AT3G48210, AT4G18090, AT1G10740, NAT8, AT3G19508, AT5G01030, AT3G27640, AT3G05327, AT3G46600, HSP60, TRN1, AT4G17700, CARA, AT3G54000, AT1G22540, AT3G45880, RNS2, AT1G79470, CID12, AT2G34530, AGL17, AT5G17850, AT1G24575, ATPXG2, AT2G43590,
AT1G23910, AT3G05935, AT2G30942, AT3G59260, AT5G17610, AT1G52615, OFP4, TRFL1, TBL45, AT5G66052, UMAMIT21, AT5G04550, AT2G02720, NCLPP7, PAB6, AT4G22050, ELP, AT5G62840, AT1G28880, AT3G21670, MEE23, SWEET14, AT2G42470, AT4G22850, NBP35,
AT2G09970, AT1G12460, AT1G15680, GSTU2, AT3G29630, NSP3, AT1G31720, BLH5, AT5G22470, MIR166g, AT3G27770, TSD2, AT4G18282, AT2G33660, AT1G78500, AT1G61610, AT2G43960, AT1G70430, AT1G80620, AT4G00600, HB32, AT1G47271, AT5G65305, AT2G33850, FMA,
AT4G11690, AT1G77930, AT4G22310, GolS4, AT3G04250, AT2G20100, LBD18, AT4G30900, AT5G39380, AT3G09630, AT2G45300, ASN3, AT1G32910, AT3G58400, AT4G13860, AT2G11778, AT3G19940, AT3G52900, AT2G31990, AT4G18395, PRK4, AT5G65550, DAZ2, AT5G56452, AT3G43431,
AT1G75260, DRP3A, AT5G06010, AT3G15111, AT3G53170, AT2G03260, PAP2, AT1G48220, IQD5, BXL2, LBD31, ARI16, AT5G64500, AT5G54010, AT2G16520, AT4G28162, AT2G32520, AT5G60080, AT5G15640, AT3G43580, VATG3, HT1, AT2G20010, AT1G61850, AT1G77230,
RPS14, AT3G55050, AT5G23130, AT3G19790, AT1G31990, TY1, RPL21C, PPCK1, TED4, AT5G56990, APD2, AT3G28880, AT1G51410, DAN1, AT1G31500, AT1G75210, AT1G52315, AT2G40765, BGLU1, AT1G46554, AT5G47060, AT5G04160, TIM50, AT4G33780, AT5G41100,
AT1G71680, AT2G30220, EDA40, AT1G53625, STH, AT1G35420, AT4G05160, PRMT10, SCPL27, AT-HSFA5, AT5G35450, AT5G51180, AT3G29970, AT5G61680, AT5G64010, AT3G09980, AT5G63190, AT3G20220, PKS2, CYP96A2, PAP1, AT3G11510, ZIP4, PIRL9, NAC010,
AT5G13350, AT2G27130, AT2G03630, TMK1, AT3G54130, CPK34, SS3, ABCA8, AT3G51690, DCF, AT2G14510, SKIP1, SUO, BLT, AT4G19220, AT5G12400, AT1G63205, GNL2, AT1G80360, ALE1, STP6, PBB1, GLP7, AT3G19680, AT5G51540,
AT2G07213, AT1G58090, AT3G05858, AT3G19230, AT4G17210, AT1G58122, NACA3, BAM6, AT4G11990, AGL51, AT3G47180, HB1, AT3G45390, AT1G78520, ABCC10, AT5G14510, AT5G60710, CER3, AT1G17160, AT5G52610, AT4G21920, AT5G60570, CAP1, AT4G12220, AT3G55760,
DRH1, BME3, PPa3, WDL1, CRK27, AT4G00610, AT5G66070, AT3G49330, MIR850, ABCI9, AT4G12115, AT5G62150, AT3G10590, AT3G58410, EC1.2, AT1G66220, AT2G38255, AT2G47740, ABCC13, AT4G26965, AT3G58430, XLG1, AT3G46420, AT5G01050, AT5G14990,
AT5G65290, ACD2, AT5G64220, AT1G53820, RID2, AT2G45610, AT3G12100, AGL86, AT2G32470, AT1G67160, AT4G08360, AT2G32645, AT1G13010, AT2G40081, BHLH101, AT2G25780, NAC094, AT3G44760, AT5G23890, GEM, AT1G64130, AT1G53410, AT5G18160, DPA4, AT5G61490,
AT5G48690, AT2G29452, AT4G26485, TOPP6, DOR, AT1G05990, HMT3, AT2G31700, ROPGEF5, EMB2217, AT1G69252, AT1G32930, AT2G44175, DRL1, AT3G13780, AT1G23180, AT3G57010, AT1G71300, AT5G16090, AT2G36950, AT2G42480, GATL3, RAB8C, SBT5.4, AT1G17620,
AT1G08315, AT1G49010, XTH13, AT3G18680, SPDS3, AT4G14225, AT5G43420, AT4G01640, ACT11, CYP710A1, AT4G11590, LDL1, AT5G16140, CalS7, CDPK9, AT5G66390, AT1G05960, OCT1, AT5G16680, AT1G60570, AT3G01060, RR17, AT5G54865, ABCI16, AT3G19530,
AT1G23410, AT1G16705, AT3G55550, AT5G20260, AT3G57250, NFU4, AT3G23605, AT1G19990, APX5, AT4G33150, AT2G38905, AT4G22485, AT4G33467, FRU, GSTF12, AT3G62790, AT3G63360, AT3G22770, AT1G20550, AT5G35950, AT1G29380, AT1G01390, CYP78A8, BBX28, ERA1,
AT5G24080, AT1G28610, AT5G45430, AT3G08000, NHL1, RAP2.4, PUP1, AT3G01322, PGP10, ENODL20, JP630, AT5G67220, AT2G17710, CYSD2, AT1G53930, AT1G64100, AT3G05990, AT1G53815, CSLA11, AT1G34070, AT5G65620, AT3G61720, PRA7, AT5G46660, SPA4,
AT4G25180, PLL5, MIR780, RALFL19, AT1G09880, AT4G25090, ABCB21, CYP704A1, AT2G40815, AT1G12050, CDKD1;1, AT5G15022, AT1G10490, GH9B14, AT1G61160, MIR167c, AT5G41060, AT5G60750, RTL3, AT4G21700, PFK6, AT5G49900, AT1G30350, AT4G22592, AT1G70550,
AT1G74010, PHOT1, AT1G53540, AT1G06030, AT5G44450, AT5G54062, HXK1, DIN10, AT4G31150, AT2G40130, AT5G14860, AT1G17630, AT5G45540, AT3G11415, CYP76C4, AT1G29720, TET2, UGT74B1, GSL05, AHL18, AT5G44390, CXE18, AT1G78820, AT5G60310, AT5G03900,
AT3G16510, SCAR4, AT1G64150, TED6, IDH-V, SNRK2.5, CLC-A, AT5G24165, AT5G37540, KCS21, AT2G28507, VOZ2, TRM30, AT4G14820, scpl4, AT3G49070, AT5G44360, AT1G20760, RCY1, CML43, CBL7, AT1G30830, WOX13, AT1G29430, MYB27,
AT5G15520, AT1G49740, GLYI8, AT2G32880, AT5G27930, GA3OX3, AT2G17110, AT1G61360, AT4G34770, AT4G26460, TLP3, CSI1, SRC2, AT4G35655, AT4G24530, AT3G55920, AT3G25640, AT3G25577, AT2G21640, AT3G48510, AT5G11350, AT5G28320, PAHX, AT5G49320, AT3G52460,
AT3G62730, AT4G07820, AT3G03500, AT4G16230, AT3G09870, AT5G52490, AT4G29710, MC6, AT5G24313, AT3G10430, AT5G26300, AT2G28680, AT1G55830, AT1G13485, CRK31, AT3G26040, BON2, AT5G24220, G3Pp3, MCM5, AT1G18360, AT1G29370, SYP52, AT1G23250, XIG,
AT1G67820, AT1G36730, AT1G68980, AT4G15790, MYB120, UBP11, AT5G17080, AT5G28620, sks11, MEB1, SNL1, BGLU5, CAX1, AT5G35580, AT4G11175, AT1G66855, PRA1.A3, AT4G32930, AT3G30230, CSLG1, TON1A, AT1G26680, AT2G27720, AT4G02850, ARO4,
WAVE5, AT4G14420, AT1G11520, AT1G42120, bZIP, MIR172d, AT1G49580, AT5G25770, AT5G58610, AT4G26582, RABG3B, AT1G15450, PGSIP7, AT2G20970, AT2G45040, AT1G33440, AT2G48080, AT5G51190, IAR3, NPR3, AT3G10350, PDLP8, AT2G44940, DRT101, AT4G33660,
AT1G77220, RPK2, NF-YB2, AT4G08730, AT4G33666, CML30, AT3G45500, AT4G16146, AT2G43700, AT5G01790, SNM1, AT3G02670, AT4G25740, RPT3, CYP709B3, CPN20, AT5G03705, ELP6, AT4G19670, AT1G24580, EDA36, AT3G09950, NAPRT1, MPK9, AT1G60080,
CIP111, Toc90, AT1G16680, CYP706A6, FDM3, CLE13, AT3G62040, AT4G02325, AT2G47010, CSLD2, PCAP1, AT5G17830, LRX1, AT1G09870, AT5G57070, AT4G27900, AT4G16830, AT2G25500, PTEN1, AT3G26340, AT2G03460, AT5G05110, HVA22J, AT4G00560, TPR12,
AT2G15300, AT1G14686, GRP9, AT5G15010, AT3G54410, AT3G17265, PLIM2b, RLP33, CESA1, PKDM7D, AT1G75870, MYB57, AT4G32820, AT1G20875, FAB1A, AT5G09462, AT1G12570, MIR156b, AT2G04900, AT1G29310, AT3G50835, AT3G58290, AT1G80750, GGPS2, REV3,
AT4G12170, AT3G01620, hemf2, AT5G42053, DAA1, AT5G59450, AT4G32510, AT1G22700, AT5G17380, AT3G43250, AT1G27050, AT1G11970, AT4G39345, BRL1, AT5G05985, VPS24.1, AT4G33170, AT3G58330, AT1G79620, AT5G43520, AT3G03880, HIPL2, TIM44-1, AT1G62680, AT3G45470,
AT4G34220, AT3G17270, AT2G18721, AT2G17600, AT1G65032, AT1G03230, AT3G44955, GulLO7, SK42, AT5G04000, SCE1, AT3G45850, HOL1, FBP, PMT2, AT3G44090, AT3G19310, RALFL5, AP19, AT2G45750, PHB5, LARP1a, AT1G50080, MORF1, OPR3,
AT2G27730, CSK, AT1G48640, EXPA11, AT1G14310, AT5G42850, ARAD2, FUT6, PI4K GAMMA 1, SUVR2, RALF23, AT1G66420, AT5G25320, AT1G64910, AT4G26060, AT5G04080, AT2G44930, EDA14, PDE247, AT1G66810, AT1G35170, AT1G30440, AT2G21080, UPL5, AT5G56400,
HAC12, AT1G01180, MAP65-9, IRX3, SCPL15, AT1G48953, AT3G06000, AT3G48195, CDKB2;1, AT5G14995, AT3G44780, SYP23, AT3G12502, AT1G71140, IAA7, DUR, AT2G22270, AT3G11285, TPI, ECT2, AT5G29210, AT5G60335, AT1G09400, AT4G38052, AT5G26130,
AT4G26390, AT3G26490, AT1G19340, PHO1;H1, UGT76C1, AT2G27410, AGL101, AT3G14170, AT3G15604, ERL2, ACO2, AT1G24210, AT5G25102, AT1G53950, RIC7, GSTU14, AT4G09630, NOV, CCX4, AT5G16810, APX3, AT5G47306, AT1G54095, CXIP2, AT4G26375,
AT5G16220, AT2G40400, AT4G34480, AT5G41550, AT2G17020, ATBRXL2, SAUR20, AT2G31725, AT2G37660, MIR416, CPK17, sks14, AT5G35050, AT2G33855, AT5G03620, AT4G34790, YUC4, AT1G18980, AT2G27228, AT3G20180, CYP78A10, AT2G32710, AN, AT1G11960, CSLB02,
MEE51, VPS9B, AT1G66130, AT5G53700, HCF106, SYP61, AT2G16270, AT4G38552, RGLG4, UGT73C6, OFP17, MYB41, AT5G06790, AT4G37820, AT4G02230, ZAT6, HTA6, AT1G05700, AT4G23720, GRF8, OZF2, HVA22A, NIP1, AT1G31370, AT2G02370,
AT2G18860, EMB2758, AT3G08947, AT3G20200, AT3G48450, AT2G28870, AT1G23050, SMU2, PIF7, NF-YA10, AT2G04850, SOUL-1, LCR31, FEI1, AT2G29520, AT2G34030, AT2G42650, CXIP4, AT5G05900, AT3G27030, AT5G39630, AT3G48020, AT3G11395, SIS3, AT5G52480,
BIR6, AT3G61389, AT5G18755, AT1G50970, AT1G18382, AT1G52695, OMR1, AT3G51190, AT5G09995, AT1G05270, AT1G72800, scpl28, AT1G64120, GLN1;4, SKOR, ABCA12, TBL3, AT2G20790, AT3G08670, AT1G09460, CYP707A2, UNE17, MUB1, AT5G09940, AT4G11580,
SUC9, CAT3, AT1G27090, CIPK19, AT5G08250, AT3G01316, AT1G73580, AT5G25930, AT1G66660, CYP79B3, ADF5, AT5G67410, AT1G36070, HMA5, AT5G01440, AT1G69030, SHOT1, AT5G09463, AT1G77730, HLS1, AT4G20095, AT1G67855, AT3G51360, LCR81, AT3G56230,
AT2G44070, AT5G55150, ERF71, AT2G20080, LCR3, AT1G55760, APG10, AT4G23493, AT1G16000, AT3G08880, AT3G29170, MAP1B, WRKY25, AT4G31265, BCS1, GGPS6, DGS1, AT2G25050, AT1G18486, CSLB04, AT4G17990, AT1G64180, AT5G14900, AT1G70630, AT1G34480,
AT4G12735, AT4G03630, SK21, AT1G21529, AT4G11680, FLA12, AT5G44300, AT1G06135, AT3G07510, AT5G42410, SNOR37-2, AT1G24530, AT3G43750, AT3G05190, AT5G09280, AT5G42510, AT4G19460, AT4G33900, AT1G63855, PERK4, UGE3, AT5G17560, AT2G35410, AT4G14190, AT1G50450,
AT4G32140, GPAT5, ACS8, DRT112, AT5MAT, CYCA3;3, AT1G05780, AT5G09461, MYB40, pPLAIIIbeta, AT4G28140, GH9B16, EC1.3, NAC032, AT5G24010, SPL2, TPS02, AIRP1, AT3G47400, AT2G07981, AT4G19830, AT5G55050, MYB46, TRM19, AT4G04972,
bZIP7, AT4G16030, AT1G48180, AT4G18660, PGA4, AT5G45428, AT1G43630, AT1G29850, AT1G09575, WRKY17, ATPMEPCRD, NdhT, TADA, emb1027, AT5G22810, AT1G61170, AT4G26910, KINESIN-13A, AT1G34270, GDU3, AT5G47440, AT2G24390, cpHsc70-2, AT1G09820, AT1G73860,
AT5G67610, AT1G62350, RGF9, AGG3, CAF2, AT3G11560, OFP3, PAC, AT5G09290, HA5, PLE, AT1G32250, AT4G05494, PGSIP1, SIP4, GEX1, AT1G53660, AT5G59055, AT3G10320, RHF2A, AT5G20660, AT3G19480, AT5G03490, AT1G18950, RPS5,
AT3G06470, AT3G44006, AT1G59725, AT3G04545, AT1G75070, 5PTase12, AT1G17430, CLE16, XTH3, AT4G30790, CCD8, AT4G00752, AT5G54375, AT4G13680, AT5G03590, AT2G32295, AT1G13850, ARI14, AT5G48060, AT2G16360, AT5G46520, FT, AT5G56520, SLP3, AT3G60050,
AT5G28010, AT5G40410, UMAMIT6, AT5G12270, AT3G58950, DMP7, AGD15, AT3G61960, MES11, AT1G68240, AT1G64625, AT2G21760, SHA1, AT1G64680, AT2G32910, AT3G14970, ESC, AT3G11350, AT1G29290, TDF1, AT4G21250, AT5G26190, GH9B5, DRP4A, AT2G40860,
AT5G50230, AT1G30090, CRK38, AT3G53250, AT5G62420, AT2G18690, AT4G23882, XTH18, AT1G46912, MBD5, AT3G23190, AT5G22660, AT1G58602, AT5G17780, AGP22, AT2G29040, AT1G16770, AT1G56060, MYB115, ATHB-15, PWP2, AT5G37140, RABB1a, AT5G25420, AT1G72900,
GRP3S, AT1G63535, AT4G40085, AT5G53820, AT2G30660, AT3G20850, AT5G28190, VPS34, AT1G76780, CRK30, AT1G13000, AT1G73760, ARV1, AT1G53550, RIN1, SCRL6, GSTU22, CYP86C4, PAA2, AT5G25840, ACR6, AT3G12860, ATSTE14B, RRP41, AT3G49305,
AT5G33370, AT4G27240, AT5G16730, AT5G08540, AT1G13640, ATL43, ACS11, AT2G23834, MYB29, BIGYIN, FIP2, AT4G09300, UBC29, AT4G17260, AT1G72350, AT5G60650, UCP5, AT1G02570, ARK3, AT3G08943, AT4G20250, AT1G64320, AT1G34575, AT2G41415, GSTU23,
YAB2, AT3G06210, LHCB2.3, AT3G49970, AT1G71780, CESA10, AT5G55270, AT3G43430, GEX3, GPX2, AT3G24760, AT3G44590, AT4G36515, AT4G04460, AT5G24130, BGAL9, HAC2, AT4G34180, AT1G76630, PLT1, AT2G25360, AT1G64385, AT1G08340, AFP2, AT1G27250,
AT1G71940, RGS1, AT3G52490, AT2G25270, AT1G31080, AT2G46490, AT4G03505, AT2G22955, AT5G61510, MYB76, AT4G35220, AT3G44810, AT1G63220, AT4G32080, AT3G52285, AT2G02970, AT1G70750, ECA3, AT4G16410, KIS, AT2G21220, AT5G48730, PHT1;7, ATXR2, GH3.1,
GNL1, AT5G04830, AT1G74870, AT2G46250, DBE1, AT5G58000, ATL4H, SMAP2, PFT1, AT4G15020, AT2G45530, RING1, SGR2, AT5G50450, AT4G37850, AT1G60640, RALFL6, AT2G46160, AT1G18910, MAP70-2, AT2G41640, AT1G31175, AT1G63530, AT5G35370, AT1G23150,
AT5G38210, CXE20, AT3G09760, AT5G17250, AT4G10290, CRR6, AT5G57270, AT2G35900, AT5G60060, AT3G22350, AT5G65274, NEK5, HS1, MEA, CYP71B34, AT4G39290, AT5G17700, AT3G03170, AT5G49780, AT1G49390, AT3G23960, BS1, TCX2, AT2G26800, AT2G37780,
AT5G51890, AT1G13160, AT1G77890, AT3G48237, AT3G19550, AT5G45113, AT5G55330, AT5G62865, MC5, EMB1241, RHF1A, AT3G01325, NHL3, TPS10, AT1G76290, AT1G16650, AT5G41330, AT4G24910, AT4G10190, CTL2, ZR3, AT4G36130, AT4G37710, AT3G26910, GATA27,
AT1G35350, EMB2719, BHLH32, SSP, KLCR3, AT4G19820, RABG3d, AT1G52680, EDD1, AT1G29580, AT3G24580, AT5G38610, HIR1, AT4G22160, EXPA10, RIC4, BASL, AT5G38270, AT2G29790, AT4G18490, AT5G24840, AT5G43790, SPT, LBD41, PRK5,
AT5G22460, AT5G25560, AT4G22960, AT3G60380, CAB3, DELTA-OAT, TPR13, AT2G34123, AT3G58420, AT4G01130, CRL, AT1G55040, ACBP3, ZAT11, AT1G55615, BPS3, AT1G62160, AT4G32440, BLH3, RBOHB, AT1G03590, PROPEP5, AT3G10820, MIR159a, AT1G30890,
AT2G32200, SBT4.13, NAC083, AT2G40910, AT1G23520, BB, AT4G36510, MYB16, AT1G58245, FRA1, AT1G10090, EDA1, AT3G05150, AT3G28610, HSL1, CRF6, AT1G12850, AT4G03010, STP14, AT3G25460, PPa5, LCV2, AT5G27390, AT3G47000, AT1G46984,
WRKY8, AT1G13470, AT5G37460, AT5G14550, IQD11, AT5G02060, ATXR6, UTr7, SWAP70, AT2G42990, AT2G01023, AT1G20110, AT5G04250, AT1G55152, AT5G06280, AT4G15450, AT3G51370, AT3G25573, HB51, AT2G05420, AT5G43640, AT3G12540, AT3G43950, AT2G22201, AT4G16930,
AT3G43850, AT3G22030, AT2G17740, AT3G19360, TGA7, POP2, AT2G40230, RABE1e, AT2G43120, AT4G36680, TSO1, AT1G76970, PEN3, ATLIG4, AT5G25330, AT1G53420, SPL10, AT1G74910, AT3G23930, AT3G14200, FAB1D, AATP1, CYP715A1, RAD9, AT1G53380,
AT5G11900, AT1G51650, AT1G76550, AT4G32790, AT2G19750, GALS2, ABCA7, LDL2, CRK7, AT4G10820, AT5G15000, AT1G57670, AT2G39130, AT1G33840, CERK1, REM1, AT1G57690, DRIP2, DYT1, AT1G65140, AT2G20030, AT5G44550, AT5G56690, SEOR1, AT1G10190,
RAC2, AT2G05970, AT2G17695, AT5G20310, NAK, AT1G26799, AT1G21925, AT1G19690, AT1G35780, AT5G41170, LCR30, AT1G73340, AT3G03960, AT1G29100, YUC8, ABCG38, TCH2, SNRK2-8, AT1G18390, AT1G26420, AT1G03510, AT3G02700, AT5G41780, AT2G20720, AT1G79570,
AT1G11170, MYR1, YSL2, AT3G09735, XGD1, CYCT1;4, GAUT12, AT1G19470, EXLB1, AT5G55980, AT5G48605, HDG1, AT4G05380, AT5G52270, GSTU24, PI4K GAMMA 7, MAPKKK16, AT3G63006, AT4G12820, AT4G07932, emb2731, sks10, AT1G50070, DPL1, AT4G02160,
AT4G36530, HSBP, AT1G51355, AT1G58070, AT1G60700, EIR1, MES9, AT1G27000, AT5G24870, AT3G04270, AT5G39230, NAC006, AT1G60680, AT2G18330, ADA2A, CRR28, AT2G37910, AT5G48510, AT4G15120, WAKL1, AT2G16300, AT1G74410, AT2G10340, AT3G28580, AT1G75600,
AT5G07030, AT1G56085, AT5G03830, RPL24A, AT3G06410, AT4G35500, AT5G04170, AT2G44735, AT2G24580, AT1G26650, TGA6, AT4G03200, MEF18, SEC1B, RRA3, AT5G51530, TIR1, AT3G45252, AT1G04770, AT3G50990, AT1G33530, AT1G50100, PDLP2, MIR156h, AT1G09310,
AT4G13505, AT1G10050, AT2G17670, AT1G65490, CYS2, AT4G15050, AT5G17760, AT5G67640, AT4G37190, AT4G32785, AT3G05940, AT1G11510, SRP2, SDG4, AT1G08910, AT5G26100, AT1G51210, OVA5, AT3G50940, AT5G27110, AT1G62690, PPK1, AT4G12760, AT5G10620, RPL18,
KNATM, CBF2, AT3G25030, EMB3119, MYB59, AT5G44440, GPAT9, NAC095, SCRL23, AT4G35985, PAB1, AT4G15150, CRK36, AT4G28460, AT5G62460, MOL1, AT3G52330, AT3G29431, AAC3, AT2G34300, HBT, AT3G52320, AT4G37409, CYP71B13, AT5G54870,
MAP65-8, AT5G17980, VRN5, AT3G49190, AT1G33500, AT1G08040, FAR7, AT1G20950, AT5G24000, MOS2, AT4G01350, AT2G41390, AT1G24030, AT5G64090, CYP96A5, AT5G46950, ATNTH1, MIR853, AT5G10830, AT3G16370, AT1G29200, AT1G21340, CORI3, AT1G28695, AT5G13340,
GGH3, UGT76D1, AT3G11110, AT3G58380, BAT1, AT5G39480, AT1G51030, AT5G45740, PAD1, CYP83B1, AT3G59540, NIA1, AT1G78720, IQD13, AT2G44700, AT1G28690, AT2G34186, AT5G19850, AT3G44170, NFD4, AT1G61795, AT3G25470, AT3G04990, AT4G19360, DBR1,
AT5G45630, AT5G41774, BRXL1, AT3G60790, AT3G28540, LHCB3, AT3G18020, AT3G46950, AT2G18969, DRP4C, EM1, AT5G65540, CLE45, AT3G25597, AT3G05350, AT4G35680, AT3G46760, GUT2, DSPTP1, AT3G16680, AT3G06880, UBP1, DAR5, AT3G43623, AT2G42640,
FRS12, APG5, PSAE-1, AT3G59460, RHC2A, AT2G24370, maMYB, AT5G37478, AT5G65170, UGT84A2, AT4G03600, SK10, AT5G53920, AT3G45760, AT5G11660, AT3G15860, AGL83, AT2G32500, TRM33, AT2G29820, RGP3, AT1G76200, AT3G14520, RUB3, AT5G38396,
AT1G33290, AT5G53230, AT1G74770, ROPGEF11, MAP70-1, AT3G60410, AT1G52220, MPK1, FKBP13, ABI3, AT2G17540, PDE345, AT5G62580, AT2G43261, LCB1, AT5G17090, UMAMIT30, bHLH39, AT1G72220, ATUBC2-1, AT2G23520, FBP7, AT5G42203, AT1G44130, PTR5,
AT2G15740, NCED4, AT5G38850, AT5G53810, AT1G66490, AT5G62780, AT4G05220, AT5G38710, PYD4, TXR1, UMAMIT15, AT3G25550, DUO3, AT3G13930, Nek7, AT1G21245, AT4G00467, AT2G05410, OPT5, AT1G29465, CW14, AT4G16447, AT1G68410, AT3G28190, AT3G59160,
AT3G25490, CHIA, HAT1, BAM5, D2HGDH, AT1G24200, AT1G19390, AT3G57380, IPS1, AT1G10530, CYP96A11, AT5G50340, AT2G43930, AT1G15900, NAC053, AT1G10610, AT3G11600, AT1G53705, AT3G46690, LIL3:2, RPS2, AT1G02575, AT3G02100, AT5G24180, AT2G43890
